Organism: Caenorhabditis elegans
Source: Gene Ontology annotations
Aspect: biological process
Evidence codes: IBA biological aspect of ancestor; IEA electronic annotation

Genes annotated directly (3):
- djr-1.1 (Glutathione-independent glyoxalase DJR-1.1): involved in, IBA
- djr-1.2 (Glutathione-independent glyoxalase DJR-1.2): involved in, IBA
- Y17G7B.3 (hydroxyacylglutathione hydrolase): involved in, IEA

GO term: methylglyoxal catabolic process
The chemical reactions and pathways resulting in the breakdown of methylglyoxal, CH3-CO-CHO, the aldehyde of pyruvic acid.
Identifier: GO:0051596
Synonyms: methylglyoxal breakdown; methylglyoxal catabolism; methylglyoxal degradation
Parent terms: is a methylglyoxal metabolic process; is a ketone catabolic process; is a aldehyde catabolic process; is a cellular detoxification of methylglyoxal
